GO term: maintenance of synapse structure
Species: Gallus gallus
Database: Gene Ontology annotations
Description: A process that preserves the structural organistation and orientation of a synaptic cellular component such as the synaptic cytoskeleton and molecular scaffolds.
Identifier: GO:0099558
Synonyms: synaptic maintenance
Parent terms: is a cell junction maintenance; is a synapse organization
Child terms with annotated genes: maintenance of presynaptic active zone structure (9); maintenance of postsynaptic specialization structure (7)
Aspect: biological process
Evidence codes: IBA biological aspect of ancestor; IEA electronic annotation

Genes annotated directly (4):
- PLXNA4 (plexin A4): involved in, IEA
- CBLN1 (cerebellin 1 precursor): involved in, IBA; IEA
- SORT1 (sortilin 1): involved in, IEA
- CBLN2 (cerebellin 2 precursor): involved in, IBA; IEA

Genes annotated directly: involved in, IBA (6):
CBLN3, C1QL3, C1QL1, C1QTNF3, C1QL2, A0A8V0ZX27

Further genes annotated to more specific terms (16):
BSN, CADM1, CSMD2, CTBP2, DLG1, DLG2, DLG3, ERC1, ERC2, PCLO, PRICKLE1, RAPSN, RIMS1, RIMS2, RIMS3, RIMS4
